# mir-199

Organism: Sus scrofa
Source: miEAA, miRBase Family precursor

microRNAs (3):
- ssc-mir-199b
- ssc-mir-199a-1
- ssc-mir-199a-2
